Organism: Homo sapiens
Source: Rat Genome Database disease ontology annotations
Evidence codes: EXP inferred from experiment; IAGP association of genotype and phenotype

Genes annotated directly (1):
- B4GALNT1 (beta-1,4-N-acetyl-galactosaminyltransferase 1): EXP from CTD; IAGP from ClinVar; IAGP from OMIM; 4 more

Disease: hereditary spastic paraplegia 26
A hereditary spastic paraplegia that has material basis in mutation in the B4GALNT1 gene on chromosome 12q13.
Identifier: DOID:0110777
Synonyms: autosomal recessive spastic paraplegia 26; autosomal recessive spastic paraplegia type 26; B4GALNT1-RELATED CONDITION; GM2 synthase deficiency; SPG26
Parent terms: is a autosomal recessive disease; is a hereditary spastic paraplegia
